Organism: Homo sapiens
Source: Enrichr library Elsevier Pathway Collection
Set type: genes taking part in a curated pathway
Resource: http://www.transgene.ru/disease-pathways/

Genes (60):
AKT1 B2M BCL2 BCL2L1 BIRC5 CCL3 CCND1 CCND2 CD34 CDK4 CDK6 CRP CTNNB1 CXCL12 CXCR4 DKK1 FAS FGFR3 HAS1 HGF HPSE HSP90AA1 ICAM1 IFNG IGF1
IGF1R IL10 IL17A IL1B IL1RN IL2 IL3 IL4 IL6 IL6R IL6ST ITGA4 ITGB1 JAG2 MAPK14 MCL1 MET MMP9 MYC PTGS2 PTN SDC1 STAT3 TGFB1 TNF
TNFRSF11A TNFRSF11B TNFSF10 TNFSF11 TNFSF13B TP53 TRAF6 VCAM1 VEGFA WNT3A

Gene list: Proteins Involved in Multiple Myeloma
